Organism: Homo sapiens
Source: Enrichr library CCLE Proteomics 2020
Set type: proteins with high abundance in a cell line or tissue by mass spectrometry
Resource: https://portals.broadinstitute.org/ccle

Genes (722):
DCP1B, CENATAC, RCOR3, MICALL2, DENND2D, INPP5A, SRC, ZBTB8A, SNX18, IGFBP6, B3GNT3, DGKZ, CLDN12, SACK1F, ZFYVE9, CELF4, ABCC8, RHOF, JPH1, GOPC, ZBTB33, DGCR2, CTPS2, MYH8, FAT1,
PPFIBP1, ESRP1, DAB2IP, CTSB, MORC2, ATPAF2, TLE2, PLCXD3, IGHMBP2, PHLDA1, EVPL, MAOB, PLEKHA4, PRPF3, DNAJB14, HDHD3, EFNB1, CHKA, BCKDHA, FOSL2, ZNF296, JMJD7, PLEC, PAPOLG, SEPTIN10,
PCGF6, FSBP, DDIT4, ZNF524, CACFD1, ETFRF1, RIMS3, WDR33, CHRDL2, ZNF845, LYPD3, ADM, RBP2, EDAR, TRIM29, ZNF562, BCHE, RBBP8NL, RNF223, CTNNA1, GPR39, BCL2L15, CHLSN, COQ6, ZC3H18,
ATP1A2, TEAD2, CSF2RA, ZBED6, SULT2B1, ZNF282, ENKD1, SLC12A7, IFNGR1, SLC10A7, FBXW5, RNF128, DSG3, LTBR, ATF7IP2, RBAK, ZNF827, KALRN, ALPG, MPPE1, NECTIN1, TRMT10C, ABCA2, CTBP1, SRSF8,
SHB, CXXC5, LRRC8B, CFAP58, GRTP1, PSAPL1, ERCC8, ENC1, DUSP16, NOTUM, RIDA, C11orf52, SELP, PRXL2A, EPB41L4B, HPDL, UTP20, C5orf15, CCN3, ENDOD1, ACSL1, NBN, PNISR, FAHD1, TPBG,
KLF3, RUSC2, SNTB1, N4BP2L2, MIEN1, CNOT12, SACK1H, DMWD, LRRC8E, PDGFC, FNDC1, ZNF595, CMTM4, SERPINA1, MYT1L, UNKL, TRANK1, ZNF525, MAGI3, DPY19L4, ZRANB2, ZNF703, TBC1D10A, MINDY2, LIPH,
ZNF770, BMERB1, TEFM, UNG, KIF16B, CTNND1, H1-6, PLPP2, CD9, NOTCH3, GNL2, SLC1A5, HPCAL4, TNS4, RAD54B, ZNF768, PPM1K, MGAT5, S100A14, REEP2, SF3B1, PTK6, MPZL2, NR4A1, KITLG,
EEPD1, MLLT3, TMCO6, DNASE1L1, ZNF205, CDK18, WASH6P, COQ8B, ZNF597, THRAP3, ANKRD11, FAAH, BICDL1, CADM4, SLC30A1, PDZD8, TRIM15, N4BP3, MECOM, PALM, FGL1, YES1, SLC35C1, MBTD1, RPP25,
COQ3, DCLRE1B, PKP1, ZNF561, SELENOI, LRFN4, ELOVL6, SLF2, ABHD17A, NAALAD2, KLF10, LTBP3, TOB2, DECR1, NEO1, SPIN3, ZNF239, NOXA1, CNOT9, DDX20, SDCBP2, JAG1, PWWP2B, PLEKHA6, CCDC9B,
TSPO, PARP14, ADIRF, ZNF600, ALS2CL, MARVELD2, ACADS, TAF4B, MAML2, LGALS9, BMP4, GRHL1, OSBPL7, MKNK2, KIAA1671, TMEM238, MTDH, SNRNP70, CDNF, H1-1, PCGF5, SPRR3, ATMIN, NIPSNAP3A, KAT14,
RAVER2, PID1, SHROOM2, C1orf210, EPPK1, FAM76A, CRACR2B, SIRT7, HS3ST1, KRT8, IFNAR2, GLCE, GOLM1, KLHL25, RAC3, TCF20, RHBDL2, ECHDC2, MDK, IFT74, PTK7, FOS, MYORG, ETV6, LAMP3,
ZNF142, RHBDF1, RDH13, RNF187, SLC44A4, ZNF433, ELAVL3, ZNF587B, PLEKHG1, LGALS9C, TMEM179B, LAMTOR2, MTBP, USP35, SPA17, ABTB1, SLTM, IGFBPL1, TRPS1, HSPA2, TMEM185B, ACTL8, FAM110A, MCM9, PEX11G,
PAXBP1, COQ4, SLC1A6, MYNN, DGAT1, LY6D, FURIN, CNKSR1, RMDN2, MFGE8, EXPH5, RAB32, PPP1R1B, ST18, UPK1B, AADAT, SRD5A1, VAMP8, RAB24, PYROXD2, NPC2, RREB1, AOC1, GDAP2, PDE8B,
ZNF574, HSD11B2, ZNF865, SCAF8, RBM15, SOWAHC, ACVR2A, FBXW2, CWC25, BAIAP2, MPP7, SLC45A4, FBXL20, SLC71A1, THRA, HRH1, WDR5B, PARD6A, ZBTB24, TCN2, RAPGEF3, PHF14, TET2, ZNF503, NPDC1,
CNNM2, SPINT2, FSTL5, NDFIP1, ZNF552, NAPEPLD, TXNIP, PADI1, TSPAN10, KIF20B, MYH14, TOMM6, TRIP4, TMT1B, SP6, MAB21L4, MACROD2, METAP1D, BMP7, USP43, FLRT3, KIAA1217, TJP1, ESPL1, SLC35A1,
LIME1, PRPF31, ARSG, ZBTB39, FAN1, NECTIN4, ELL3, PRSS22, ANK3, ABLIM1, CDH3, CST1, RBM39, SLC35A2, CCNE2, RFNG, LFNG, MICAL2, DDX46, TST, LIN9, CRYZ, SMPDL3A, ZNF618, NHLRC3,
ASB7, HPD, NUCB1, FRAS1, TBC1D30, TIMP1, TMLHE, ZBTB1, ZBTB7B, ZNF460, SNRPA, PIAS1, MYRF, ROR1, DPP7, ZNF638, MED13, SGK3, USH1C, SHF, MED1, SLC12A2, TASOR2, CCSAP, RPS4Y1,
HOMER1, NKD1, BHLHE40, KRT72, SLC2A1, IFI6, ANKRD13B, VEPH1, MLLT6, SCHIP1, UGT2B11, BAZ2B, RARG, DAB1, TSPAN15, ACSM3, NAIP, CLSTN3, NTRK2, KLK6, SETD1B, SESN3, ARL15, VDR, STRA6,
A2ML1, IQCB1, VSIR, ZNF324, PSEN1, ENTPD2, RSAD2, MLH3, FZD6, SCP2, TJP2, MAX, CCDC186, PLEKHN1, KIAA0040, NCOR2, CCDC69, GATA4, COQ5, ZNF302, FAM174B, HES1, SON, CLIC3, SMPDL3B,
ERBB4, ADAM10, FOXC1, DSG2, USP6NL, HECA, DTNB, NECTIN2, SGMS2, RNF157, L3MBTL2, PYURF, CLMB, CDKN2B, TAF1A, NOL4L, PLXNB1, OAS1, ATXN7L2, CTBP2, OVOL2, CHRD, CISD3, ABHD17C, PLA2G2D,
HGD, CKMT2, JRK, TMEM54, CDK12, SNIP1, CLIC5, VWA2, WNT11, PIAS3, HHEX, FSTL3, CHCHD6, GLMP, SUSD6, EPHX4, SLC6A8, DAGLA, MTMR7, FRMD8, KIAA0753, CHGB, TMED3, GAN, ZMYND8,
SLC12A5, CFLAR, FAM167A, PCDHB10, ZNF579, GLB1L2, ATL2, PTPRU, CEP95, HNRNPF, CDX2, FAT3, ADCK5, KIAA1614, APC, UBTD2, ARHGAP8, PURA, SRFBP1, ZNF12, ZFYVE27, NLRC5, UTRN, WHRN, STARD3,
ZNF608, BSPRY, TLNRD1, SKIL, RAB40C, EGR1, WWOX, TRIM62, KCNN4, TCF7L2, SGPL1, S100A16, MIPEP, PIK3IP1, CD86, PRPF38B, FOLR1, RTN4R, HP, HACD2, ALDH1A2, TPPP3, GLI2, ZDHHC9, SARDH,
MTRF1L, LRFN3, ULBP1, ZNF33A, GRB7, UBE2W, TADA2A, IGSF10, ARID5B, BICDL2, CDT1, EPB41L1, SULT1B1, PARD3B, DNASE2, GJB3, MUC20, NDFIP2, ACCS, ETS2, NIPSNAP3B, TGFB2, COBL, PON2, ADGRG6,
DCBLD1, LPCAT2, RAB11A, EPS8L1, PCDH1, RHOD, PDLIM4, SPINT1, ESAM, ARHGEF4, ZNF317, FHIP1A, VASH1, GPATCH8, KCNK1, PTPRK, PRR5, hCG 1988162, ERBB2, KIF27, DDX60, IGLL5, RASAL1, SRSF6, MGA,
DNAH12, NAB1, CLIP4, SPTBN2, PRR12, ACE, HERC3, CBY1, KAT2A, IBA57, KLF5, TSPAN1, NR1D1, ZMAT4, KLK7, EPHX1, GJB2, SH3YL1, ARAP3, IFT70A, PLCD3, IFI44, MTPAP, ADNP2, GTF2IRD1,
CCDC59, ZBTB20, INO80D, PPARG, FARP2, PGAP3, SMOX, MFAP3L, KLC3, ACSL6, UPK3BL1, USP3, PCDHB2, ADGRG1, VGLL1, NOSTRIN, SDAD1, AKAP17A, JUNB, FBXO46, PER2, ZNF629, TEF, COQ7, SYTL2,
CENPC, ZNF512, PDGFD, VWA5A, KMT5B, SURF6, TMEM59, REG4, NMNAT3, BHLHE41, RSRC1, DDX10, LIN7C, DTX3L, DNAJA4, CD79A, ASPHD1, VANGL1, POLR1E, SLC52A2, RGS3, IRAK3, CTSZ, ZBTB43, FRRS1,
IRX5, LCLAT1, MFSD8, MACROH2A1, TMEM177, TENT2, TECPR2, MS4A1, RHOB, GATA6, ZNF568, USP18, CCSER2, MSLN, KLK11, INSIG2, GLYR1, SRCIN1, IFT52, CYB561, TNFRSF19, NAPG

Set: NCIN87 STOMACH TenPx26
